LINC02294
Homo sapiens, Enrichr library lncHUB lncRNA Co-Expression

Set type: genes whose expression correlates most with the named gene across public RNA-seq samples
Resource: https://amp.pharm.mssm.edu/lnchub/

Genes (100):
ENPEP, LRRC19, SLC22A13, FAHD1, AK4, SLC22A6, EHHADH, SLC34A3, PBLD, GGT1, MYOM3, RAB11FIP3, ABHD14A-ACY1, CUBN, TMEM174, FAM151A, SLC5A12, SMTNL2, NPHS2, TRIM6, PDZK1IP1, SLC2A9, SLC22A11, ALDH6A1, ERICH4,
BDH2, SLC47A1, ACADM, NOX4, ACSM2A, CRYL1, SETD3, HAO2, PEPD, BHMT, ACY1, SMIM24, CCDC198, SLC3A1, CLCN5, CLTRN, CTXN3, SLC22A8, SLC22A24, SLC22A12, CMBL, MIOX, SLC36A2, DMGDH, BBOX1,
CRYZ, RBP5, SLC13A1, SLC47A2, AXDND1, DHDH, GLYAT, ACSM2B, GALNT11, SLC13A3, SLC16A9, SLC16A4, ALDH4A1, ACMSD, SLC34A1, AGMAT, DAB2, AMN, TINAG, ARHGAP24, AGXT2, SLC6A13, PREPL, PCK1, BKGD,
GLYATL1, LRP2, BHMT2, SHMT1, NAT8, CNDP2, KL, SLC7A9, TCN2, RNF212B, FMO1, UGT2B7, PDZK1, GIPC2, SUCLG1, MSRA, AIFM1, PTH1R, SLC22A2, PDF, HOGA1, SLC16A12, SLC17A1, GATM, CHDH
